Organism: Homo sapiens
Source: Harmonizome dataset GO Biological Process Annotations 2025
Set type: biological process
Association: gene-biological process associations from curated gene annotations
Measurement: association by literature curation

Genes (16):
- BBS5 (Bardet-Biedl syndrome 5)
- BBS7 (Bardet-Biedl syndrome 7)
- BLOC1S3 (biogenesis of lysosomal organelles complex 1 subunit 3)
- MLPH (melanophilin)
- BLOC1S5 (biogenesis of lysosomal organelles complex 1 subunit 5)
- RAB17 (RAB17, member RAS oncogene family)
- MKKS (MKKS centrosomal shuttling protein)
- RAB27A (RAB27A, member RAS oncogene family)
- MYO5A (myosin VA)
- RAB11A (RAB11A, member RAS oncogene family)
- ARL6 (ARF like GTPase 6)
- BBS2 (Bardet-Biedl syndrome 2)
- BLOC1S6 (biogenesis of lysosomal organelles complex 1 subunit 6)
- MREG (melanoregulin)
- RAB43 (RAB43, member RAS oncogene family)
- GPR143 (G protein-coupled receptor 143)

Gene set: melanosome transport
The directed movement of melanosomes into, out of or within a cell, or between cells, by means of some agent such as a transporter or pore. (Gene Ontology, GO_0032402)
Link: http://amigo.geneontology.org/amigo/term/GO:0032402
